# stubby vegetative cell

Organism: Schizosaccharomyces pombe
Source: PomBase single-locus phenotype annotations

A cell morphology phenotype observed in the vegetative growth phase of the life cycle in which the cell diameter is larger than normal and the cell length is shorter than normal.

Genes whose perturbation gives this phenotype (30):
- sec3 (exocyst complex subunit Sec3): sec3-913 (amino_acid_mutation, Not assayed or wild type, microscopy) PMID:22891673; sec3-916 (amino_acid_mutation, Not assayed or wild type, microscopy) PMID:22891673
- scd1 (RhoGEF Scd1): ral1-mutant (unknown, Not assayed or wild type, microscopy) PMID:3071741
- mis3 (rRNA-processing protein Mis3): mis3-224 (amino_acid_mutation, microscopy) PMID:10947840
- shk1 (PAK-like kinase Shk1): orb2-34 (unknown, microscopy) PMID:19646873
- for3 (formin For3): for3-DID (partial_amino_acid_deletion, Not assayed or wild type, microscopy) PMID:19646873
- ubp15 (ubiquitin hydrolase Ubp15): ubp15delta (deletion, microscopy) PMID:26412298
- sog2 (leucine-rich repeat protein Sog2): sog2-delta1 (partial_amino_acid_deletion, Not assayed or wild type, microscopy) PMID:23649273
- lsg1 (Lsk1 complex gamma subunit lsg1): lsg1delta (deletion, microscopy) PMID:21850271
- scd2 (Cdc42 GTPase complex scaffold subunit Scd2): ral3-mutant (unknown, Not assayed or wild type, microscopy) PMID:3071741
- myo52 (myosin type V): myo52delta (deletion, cell growth assay) PMID:11112691
- sst2 (AMSH-like ubiquitin-specific protease): sst2delta (deletion, microscopy) PMID:21850271; sst2delta (deletion, microscopy) PMID:26412298
- nak1 (PAK-like kinase Nak1): orb3-167 (nucleotide_mutation, microscopy) PMID:19646873; nak1-125 (amino_acid_mutation, Not assayed or wild type, microscopy) PMID:20826805
- apl4 (AP-1 complex subunit gamma): apl4delta (deletion, microscopy) PMID:21850271
- gyp1 (GTPase-activating protein Gyp1): gyp1delta (deletion, microscopy) PMID:21850271
- bgs4 (cell wall and secondary septum 1,6 branched 1,3-beta-glucan synthase catalytic subunit Bgs4): bgs4+ (wild_type, Overexpression, microscopy) PMID:15615781
- eng2 (endo-1,3(4)-beta-glucanase): eng2delta (deletion, microscopy) PMID:25040903
- hus5 (small ubiquitin-like modifier-conjugating enzyme Hus5): hus5delta (deletion, microscopy) PMID:21850271
- ras1 (GTPase Ras1): ras1-mutant (unknown, Not assayed or wild type, microscopy) PMID:3071741; ras1delta (deletion, microscopy) PMID:23447405; ras1delta (deletion, microscopy) PMID:3002633; 1 more
- ral2 (Ras1-Scd pathway protein Ral2): ral2-mutant (unknown, Not assayed or wild type, microscopy) PMID:3071741
- fkh2 (DNA-binding forkhead transcription factor Fkh2): fkh2+ (wild_type, Overexpression, microscopy) PMID:15302827
- rga2 (putative Rho-type GTPase-activating protein Rga2): rga2+ (wild_type, Overexpression, microscopy) PMID:18793338
- orb6 (serine/threonine protein kinase Orb6): orb6-as2 (amino_acid_mutation, microscopy) PMID:19646873; orb6-25 (unknown, Not assayed or wild type, microscopy) PMID:23051734; orb6-25 (unknown, Not assayed or wild type, microscopy) PMID:20826805; 1 more
- leo1 (RNA polymerase II-associated Paf1 complex protein Leo1): leo1-1-169 (partial_amino_acid_deletion, Not assayed or wild type, microscopy) PMID:26518661
- pik1 (1-phosphatidylinositol 4-kinase Pik1): pik1-11 (amino_acid_mutation, Not assayed or wild type, microscopy) PMID:37815455
- mor2 (morphogenesis protein Mor2): mor2-786 (nucleotide_mutation, Not assayed or wild type, microscopy) PMID:20826805
- wsp1 (actin assembly factor): wsp1+ (wild_type, Overexpression, microscopy) PMID:15615784
- cka1 (serine/threonine protein kinase Cka1): orb5-19 (unknown, microscopy) PMID:19646873
- gef1 (RhoGEF for Cdc42 (Gef1)): gef1+ (wild_type, Overexpression, microscopy) PMID:19646873
- rga4 (Rho-type GTPase-activating protein Rga4): rga4delta (deletion, microscopy) PMID:18328707
- end4 (clathrin adaptor End4): end4delta (deletion, microscopy) PMID:21850271

Further genes annotated to more specific terms (90):
aah3, sft2, hsr1, rpl901, skb1, ipk1, sbg1, pht1, med6, fta2, cdc42, tif308, pub1, gdt1, alo1, omh6, spc2, ptc4, lac1, gsk3, gto1, sti1, mso1, spo20, pek1,
prp2, cnx1, sts5, efc25, vid21, pkd2, erd1, gpa2, rga8, myo1, erp2, ypa2, lcf2, fim1, asl1, wat1, mmm1, mbx1, SPOM_SPBC19C2.10, rho1, ceg1, alg5, ppk26, cys11, alg3,
mga2, pmp1, par1, efr3, rct1, qns1, pmk1, cts2, ppr10, sft1, prp10, gmh5, pps1, emr1, rpn10, are2, myo2, SPOM_SPCC18.17C, uge1, rdi1, mpr1, rad24, gas1, trm8, vps32,
fnx1, sec66, cwf2, rga6, pmr1, prp1, fab1, alg6, pck2, sdo1, cps3, vps45, exg2, ekc1, dip1

Identifier: FYPO:0000024
Synonyms: cell morphology, stubby cells; stubby cell during vegetative growth; watermelon-shaped vegetative cell
Parent terms: is a abnormal vegetative cell shape; is a increased cell diameter
Child terms with annotated genes: swollen stubby vegetative cell (1); viable stubby vegetative cell (85); inviable stubby vegetative cell (18)
